Organism: Macaca mulatta
Source: Gene Ontology annotations
Aspect: cellular component
Evidence codes: IBA biological aspect of ancestor; IEA electronic annotation

Genes annotated directly (3):
- CSNK2A1: part of, IBA
- CSNK2B: part of, IEA; IBA
- CSNK2A2: part of, IBA

GO term: protein kinase CK2 complex
A protein complex that possesses protein serine/threonine kinase activity, and contains two catalytic alpha subunits and two regulatory beta subunits. Protein kinase CK2 complexes are found in nearly every subcellular compartment, and can phosphorylate many protein substrates in addition to casein.
Identifier: GO:0005956
Synonyms: casein kinase II complex
Parent terms: is a intracellular protein-containing complex; is a serine/threonine protein kinase complex
